Organism: Homo sapiens
Source: HGNC gene groups

Members (5):
ANP32A, ANP32E, ANP32CP, ANP32D, ANP32B

Gene group: ANP32 acidic nuclear phosphoproteins (ANP32)
References: PMID:25156960.
Identifier: HGNC group 27
